Organism: Homo sapiens
Source: Harmonizome dataset DEPOD Substrates of Phosphatases
Set type: phosphatase
Association: substrate-phosphatase associations from curation of literature and protein informatics databases
Measurement: association by data aggregation

Genes (2):
CTNNB1, EGFR

Set: PTPRK
protein tyrosine phosphatase, receptor type, K. The protein encoded by this gene is a member of the protein tyrosine phosphatase (PTP) family. PTPs are known to be signaling molecules that regulate a variety of cellular processes including cell growth, differentiation, mitotic cycle, and oncogenic transformation. This PTP possesses an extracellular region, a single transmembrane region, and two tandem catalytic domains, and thus represents a receptor-type PTP. The extracellular region contains a meprin-A5 antigen-PTP mu (MAM) domain, an Ig-like domain and four fibronectin type III-like repeats. This PTP was shown to mediate homophilic intercellular interaction, possibly through the interaction with beta- and gamma-catenin at adherens junctions. Expression of this gene was found to be stimulated by TGF-beta 1, which may be important for the inhibition of keratinocyte proliferation. [provided by RefSeq, Jul 2008] (NCBI Entrez Gene Database, 5796)
Link: http://www.koehn.embl.de/depod/showp.php?gene=PTPRK
